NSC-119910
Homo sapiens, Probes & Drugs

Targets (6):
- GRK2 (G protein-coupled receptor kinase 2): biochemical pActivity 5.3
- GNG2 (G protein subunit gamma 2): biochemical pActivity 6.11
- HSPA8 (heat shock protein family A (Hsp70) member 8): biochemical pActivity 4.37
- HSPA1A (heat shock protein family A (Hsp70) member 1A): biochemical pActivity 5.01
- GNB1 (G protein subunit beta 1): biochemical pActivity 6.11
- PHLPP2 (PH domain and leucine rich repeat protein phosphatase 2): biochemical pActivity 5.0
